Organism: Rattus norvegicus
Source: Rat Genome Database disease ontology annotations
Evidence codes: ISO sequence orthology; ISS sequence or structural similarity

Genes annotated directly (1):
- Fscn2 (fascin actin-bundling protein 2, retinal): ISO from CTD; ISO from OMIM; ISO from ClinVar PMID:25741868; 1 more

Disease: retinitis pigmentosa 30
A retinitis pigmentosa that has material basis in mutation in the FSCN2 gene on chromosome 17q25.
Identifier: DOID:0110406
Synonyms: FSCN2-related condition; RP30
Parent terms: is a retinitis pigmentosa
